Organism: Mus musculus
Source: miEAA, miRTarBase mature

microRNAs (5):
- mmu-miR-1192
- mmu-miR-24-3p
- mmu-miR-30e-5p
- mmu-miR-491-5p
- mmu-miR-495-3p

microRNA set: Tcf7
